GO0015696 ammonium transport
Homo sapiens, miEAA, miRWalk GO mature

microRNAs (5):
hsa-let-7c-5p, hsa-miR-148b-3p, hsa-miR-16-5p, hsa-miR-30a-5p, hsa-miR-320a-3p
